encephalomyelitis
Xenopus laevis, Alliance of Genome Resources disease annotations

A general term indicating inflammation of the BRAIN and SPINAL CORD, often used to indicate an infectious process, but also applicable to a variety of autoimmune and toxic-metabolic conditions. There is significant overlap regarding the usage of this term and ENCEPHALITIS in the literature.

Identifier: DOID:640
Synonyms: encephalitis &/or myelitis; inflammatory encephalomyelitis; myeloencephalitis
Parent terms: is a central nervous system disease; is a Inflammation
Child terms with annotated genes: acute disseminated encephalomyelitis (4); chronic fatigue syndrome (16)
Evidence codes: IEA electronic annotation

Associated genes (18):
- b2m.L (beta-2-microglobulin L homeolog): marker via orthology, IEA based on B2M (Hsa)
- b2m.S (beta-2-microglobulin S homeolog): marker via orthology, IEA based on B2M (Hsa)
- ctla4.L (cytotoxic T-lymphocyte associated protein 4 L homeolog): implicated via orthology, IEA based on CTLA4 (Hsa)
- ctla4.S (cytotoxic T-lymphocyte associated protein 4 S homeolog): implicated via orthology, IEA based on CTLA4 (Hsa)
- faslg.L (Fas ligand L homeolog): implicated via orthology, IEA based on FASLG (Hsa)
- faslg.S (Fas ligand S homeolog): implicated via orthology, IEA based on FASLG (Hsa)
- flt1.L (fms-related tyrosine kinase 1 L homeolog): implicated via orthology, IEA based on FLT1 (Hsa)
- flt1.S (fms-related tyrosine kinase 1 S homeolog): implicated via orthology, IEA based on FLT1 (Hsa)
- igf1.L (insulin like growth factor 1 L homeolog): implicated via orthology, IEA based on IGF1 (Hsa)
- igf1.S (insulin like growth factor 1 S homeolog): implicated via orthology, IEA based on IGF1 (Hsa)
- mbp.L (myelin basic protein L homeolog): implicated via orthology, IEA based on MBP (Hsa)
- mbp.S (myelin basic protein S homeolog): implicated via orthology, IEA based on MBP (Hsa)
- plp1.L (proteolipid protein 1 L homeolog): implicated via orthology, IEA based on PLP1 (Hsa)
- plp1.S (proteolipid protein 1 S homeolog): implicated via orthology, IEA based on PLP1 (Hsa)
- srsf9.L (serine/arginine-rich splicing factor 9 L homeolog): implicated via orthology, IEA based on SRSF9 (Hsa)
- srsf9.S (serine/arginine-rich splicing factor 9 S homeolog): implicated via orthology, IEA based on SRSF9 (Hsa)
- vegfa.L (vascular endothelial growth factor A L homeolog): marker via orthology, IEA based on VEGFA (Hsa)
- vegfa.S (vascular endothelial growth factor A S homeolog): marker via orthology, IEA based on VEGFA (Hsa)

Further genes annotated to more specific terms (18):
- cd28.L (CD28 molecule L homeolog)
- cd28.S (CD28 molecule S homeolog)
- cxcl9.S (C-X-C motif chemokine ligand 9 S homeolog)
- ifng.L (interferon gamma L homeolog)
- ifng.S (interferon gamma S homeolog)
- il16.L (interleukin 16 L homeolog)
- il16.S (interleukin 16 S homeolog)
- nefl.L (neurofilament light chain L homeolog)
- nefl.S (neurofilament light chain S homeolog)
- prf1.L (perforin 1 L homeolog)
- ren.S (renin S homeolog)
- serpinf1.L (serpin peptidase inhibitor, clade F (alpha-2 antiplasmin, pigment epithelium derived factor), member 1 L homeolog)
- slc6a4.L (solute carrier family 6 (neurotransmitter transporter), member 4 L homeolog)
- slc6a4.S (solute carrier family 6 (neurotransmitter transporter), member 4 S homeolog)
- slc6a4l.L (solute carrier family 6 (neurotransmitter transporter), member 4 like L homeolog)
- slc6a4l.S (solute carrier family 6 (neurotransmitter transporter), member 4 like S homeolog)
- trpc6.L (transient receptor potential cation channel, subfamily C, member 6 L homeolog)
- trpc6.S (transient receptor potential cation channel, subfamily C, member 6 S homeolog)
